# inward rectifier potassium channel inhibitor activity

Organism: Gallus gallus
Source: Gene Ontology annotations
Aspect: molecular function
Evidence codes: IEA electronic annotation

Binds to and stops, prevents, or reduces the activity of an inwardly rectifying potassium channel.

Genes annotated directly (1):
- CAV1 (caveolin 1): enables, IEA

Identifier: GO:0070320
Parent terms: is a potassium channel inhibitor activity
